# GMEB1 (glucocorticoid modulatory element binding protein 1)

Organism: Homo sapiens
Source: ChEA3 tissue library, pancreas
Content: genes co-expressed with the factor in samples of this tissue

Co-expressed genes (300):
CTB-159G17.4, SCIMP, MEFV, NLRC3, PRAM1, NLRP12, LY9, SHE, ZFP91-CNTF, IKZF3, RASGRP4, ART4, ZNF490, ARL11, NSRP1, ZNF829, ABRAXAS1, ZNF101, TIPE3, HVCN1, ZRSR2, USP3, DNAJC5B, RNF125, CCDC66,
CLEC7A, ZNF567, RCSD1, IGSF6, NCKAP1L, PHF11, ZNF283, RP11-44F14.1, NMNAT1, MYO1F, RNF168, LRRC28, LRMDA, CWF19L2, CRLF3, SNX29P2, CD3D, CTD-2207O23.3, ZNF394, FCAR, ZNF713, ANKRD44, LILRA2, GIMAP1, FABP4,
LRRC25, RNF115, ZNF75A, AC005086.3, SLAMF6, LSP1, TAF8, FAM9C, MATK, CRTAM, SDCCAG8, P2RX7, TRNAU1AP, C1orf162, ZNF583, ZNF766, CR1, SPN, INPP5B, SPI1, PIK3R5, PRPF38A, TRMT10B, RP11-449H3.3, ZC3H13,
TMEM116, HAVCR2, LAX1, CYTH4, ARRB2, CEACAM8, CD160, C5AR1, UBXN2A, PTGES3L, DNASE1L3, TMEM78, LST1, NHSL2, PTPRC, ZNF169, RFTN2, ABI3, CCL14, SLTM, PALMD, PSTPIP1, ROCK1, CIRSR, PTPN7,
ZCCHC7, SNX20, GPR18, SP140, ZNF430, SNX29P1, SASH3, GIMAP2, ATF7IP2, HCK, RASSF2, CLEC10A, MYO1G, ZC3H12D, PIK3CD, C3orf62, GMFG, PTPN2, WAS, AKNA, IL16, TYROBP, SSH2, SIGLEC9, ARHGAP15,
LAIR1, TASL, GIMAP5, SLA, PTPRCAP, RHOH, GNLY, DFFB, MLANA, RXFP2, ZNF669, BANP, ZNF345, FCN1, THEMIS2, ITK, RP11-58E21.1, CD2, ZNF225, FGR, GVINP1, ARHGEF6, KLRK1, STK17B, PTPN6,
FCGR3A, FPR2, ZBTB8A, ARHGAP9, LLPH, SPECC1, ZNF366, CD180, TRIM22, SLFN12L, CD34, DISC1, IGKV2-30, RP11-582E3.4, APOBEC3D, HLA-DPB1, DOCK8, ARHGAP25, GYPC, LRRC57, RP11-229P13.2, GZMB, CCDC91, PHACTR4, NFATC3,
GABPB2, BCL11B, POU2F2, ZNF831, MOB3A, ERG, SIGLEC10, NKG7, RP11-124D2.7, CFAP97D1, DAND5, CD53, JAML, ZNF383, TAOK3, RP11-286N22.8, EVI2B, DOCK2, BCLAF3, ARID4A, IL12RB1, C1orf21, H2BC15, CTB-133G6.1, GIMAP6,
TAGAP, AC009950.1, CLNK, CD52, PYCARD, AFG2A, FAM78A, MITD1, TMEM266, DET1, CTD-2245F17.3, SYNE3, RP11-403I13.4, C19orf38, SIRT5, MTRF1, AC111200.2, ZEB1, SYK, TCP11L2, GYPA, GIMAP7, HBB, CCDC32, FLACC1,
APBB1IP, LILRA1, LCP2, STK10, AIF1, CCDC69, MAPKAPK5, FNBP1, TCHP, PREX2, ZNF234, RASGRP3, IZUMO2, BTNL9, CLEC4M, TLR10, IKZF1, CNTRL, BPGM, LAT2, LILRA6, ZNF7, TMEM52B, CD28, TBX21,
SP100, GIT2, C1orf115, PHOSPHO1, CFP, NMUR1, USHBP1, CARD8, ZNF665, HCLS1, NCF4, FPR1, ISG20, ZBTB3, TRAF3IP3, AC110926.4, PYHIN1, MYB, RIPOR2, CD5L, ZNF619, CEP135, ANKRD12, NPL, USP8,
CD37, KMO, IHO1, DNAI4, AL353898.1, UBE2Q2P1, NOSTRIN, GIMAP4, SKAP1, OR7D2, LYN, IRF8, USP4, RAB13, IGHV4-34, ZNF16, PPP1R16B, CRACR2A, SLC26A8, ZEB2, RPL12P16, STK4, AL078584.1, TIPE2, RP11-1094M14.8
